Organism: Rattus norvegicus
Source: miRDB v6.0
Method: targets predicted by MirTarget, scored from 50 to 100; a score above 80 is most likely real

Predicted targets, score 80 to 90 (17):
- Ctcf (CCCTC-binding factor)
- Dll1 (delta like canonical Notch ligand 1)
- Nol4 (nucleolar protein 4)
- Snx18 (sorting nexin 18)
- Plagl2 (PLAG1 like zinc finger 2)
- Strn3 (striatin 3)
- Colq (collagen like tail subunit of asymmetric acetylcholinesterase)
- Neurod4 (neuronal differentiation 4)
- Rapgef6 (Rap guanine nucleotide exchange factor 6)
- Slc12a1 (solute carrier family 12 member 1)
- Golga3 (golgin A3)
- Eif3a (eukaryotic translation initiation factor 3, subunit A)
- Ufd1 (ubiquitin recognition factor in ER associated degradation 1)
- Tmem156 (transmembrane protein 156)
- Prkca (protein kinase C, alpha)
- Gmcl1 (germ cell-less 1, spermatogenesis associated)
- Acvr2a (activin A receptor type 2A)

Predicted targets, score 90 to 100 (5):
- Ap1ar (adaptor-related protein complex 1 associated regulatory protein)
- Pnpla3 (patatin like domain 3, 1-acylglycerol-3-phosphate O-acyltransferase)
- Dennd6a (DENN domain containing 6A)
- Cd247 (Cd247 molecule)
- Med14 (mediator complex subunit 14)

microRNA: rno-miR-500-5p
